Organism: Homo sapiens
Source: Probes & Drugs

Targets (4):
- FFP: biochemical pActivity 4.9
- HTT (huntingtin): biochemical pActivity 5.0
- MAPT (microtubule associated protein tau): biochemical pActivity 5.0
- KDM4E (lysine demethylase 4E): biochemical pActivity 4.55

Compound: WAY-344003
